Organism: Homo sapiens
Source: Enrichr library lncHUB lncRNA Co-Expression
Set type: genes whose expression correlates most with the named gene across public RNA-seq samples
Resource: https://amp.pharm.mssm.edu/lnchub/

Genes (100):
SHF, CELF6, PHOX2B, TMEM179, SYP, BEGAIN, HAND1, GALR1, HNRNPUL2-BSCL2, CHGA, TH, APLP1, RGS4, ST8SIA3, SLC35D3, DRD2, CELF3, CYB561, CDK5R2, UNC5A, PTPRN, DUSP26, TCEAL7, RAB3C, CHRFAM7A,
QDPR, SLC18A1, SLC31A1, INA, TMOD1, NTRK1, FAM163A, HAND2, TLX2, RUNDC3A, PDZD8, EML5, VWA5B2, NEUROD4, KCNG4, PAK3, SEZ6L2, CHRNB2, SYT5, RIMBP2, ATP1A3, CHGB, DGKK, NSMCE3, SLC24A2,
MRAP2, DRGX, TUB, PHOX2A, SYT4, BSCL2, INSM1, DLK1, SLC6A2, EGFLAM, FAIM2, TBX20, CAMK4, SCG2, TSTD2, SLC18A2, MAB21L1, TERF2IP, NT5DC2, CACNA2D3, GPR22, INSM2, PROKR1, HTATSF1, TMEM130,
HCN1, CHRNA7, FAM163B, DDC, CHRNB4, CFAP20, CDH18, MARCHF11, DBH, NAP1L5, TTC8, L1CAM, PRLHR, CELF4, STMN2, RALYL, CHRNA3, PCBP3, BEX1, GCH1, FAM162B, AKAIN1, AMPD2, CPLX2, SCG5

Gene set: DBH-AS1
